# striatin

Organism: Homo sapiens
Source: Harmonizome dataset GeneRIF Biological Term Annotations
Set type: biological term
Association: gene-biological term associations from literature-supported statements describing functions of genes
Measurement: association by literature curation

Genes (7):
ESR1, NOS3, PPP2CA, PTPA, STK24, STRN, STRN3
